amphisome
Bos taurus, Gene Ontology annotations

Intermediate organelles formed during macroautophagy through the fusion between autophagosomes and endosomes.

Identifier: GO:0044753
Parent terms: is a autophagosome
Child terms with annotated genes: amphisome membrane (6)
Aspect: cellular component
Evidence codes: IEA electronic annotation

Genes annotated directly (1):
- LRRK2 (leucine rich repeat kinase 2): located in, IEA

Further genes annotated to more specific terms (6):
- CHMP6 (charged multivesicular body protein 6)
- CHMP1B (charged multivesicular body protein 1B)
- CHMP4A (charged multivesicular body protein 4A)
- CHMP4C (charged multivesicular body protein 4C)
- CHMP5 (charged multivesicular body protein 5)
- CHMP3 (charged multivesicular body protein 3)
